Organism: Homo sapiens
Source: GenCC gene-disease validity submissions

Genes (1):
- PPP1R15B (protein phosphatase 1 regulatory subunit 15B): strong (autosomal recessive, Genomics England PanelApp); limited (autosomal recessive, Labcorp Genetics (formerly Invitae)) PMID:26159176 PMID:26307080; limited (autosomal recessive, G2P) PMID:26307080; moderate (autosomal recessive, PanelApp Australia) PMID:26159176 PMID:26307080

Disease: microcephaly, short stature, and impaired glucose metabolism 2
Identifier: MONDO:0014785
